cell proliferation involved in outflow tract morphogenesis
Rattus norvegicus, Gene Ontology annotations

The multiplication or reproduction of cells, resulting in the expansion of a cell population that contributes to the shaping of the outflow tract.

Identifier: GO:0061325
Parent terms: is a cell proliferation involved in heart morphogenesis; part of outflow tract morphogenesis
Aspect: biological process
Evidence codes: ISO sequence orthology

Genes annotated directly (2):
- Hand2 (heart and neural crest derivatives expressed 2): acts upstream of or within, ISO
- Pitx2 (paired-like homeodomain 2): acts upstream of or within, ISO
